Organism: Mus musculus
Source: miEAA, miRTarBase mature

microRNAs (16):
- mmu-miR-665-3p
- mmu-miR-1195
- mmu-miR-1199-5p
- mmu-miR-671-5p
- mmu-miR-1194
- mmu-miR-3089-5p
- mmu-miR-491-5p
- mmu-miR-876-5p
- mmu-miR-363-5p
- mmu-miR-770-3p
- mmu-miR-298-5p
- mmu-miR-706
- mmu-miR-703
- mmu-miR-709
- mmu-miR-299a-3p
- mmu-miR-5129-5p

microRNA set: Pctp
